Compound: LADOSTIGIL
Species: Homo sapiens
Database: Probes & Drugs

Targets (4):
- ACHE (acetylcholinesterase (Yt blood group)): inhibitor; biochemical pActivity 4.5; cellular pActivity 4.28
- BCHE (butyrylcholinesterase): biochemical pActivity 6.01
- MAOA (monoamine oxidase A): inhibitor; covalent; biochemical pActivity 4.07
- MAOB (monoamine oxidase B): inhibitor; covalent; biochemical pActivity 4.43
